# atrial cardiac muscle tissue morphogenesis

Organism: Canis lupus familiaris
Source: Gene Ontology annotations
Aspect: biological process
Evidence codes: IEA electronic annotation

The process in which the anatomical structure of cardiac atrium muscle is generated and organized.

Genes annotated directly: involved in, IEA (4):
- BMP10 (bone morphogenetic protein 10)
- ENG (endoglin)
- NOG (noggin)
- PROX1 (prospero homeobox 1)

Identifier: GO:0055009
Synonyms: atrial heart muscle morphogenesis; atrial myocardium morphogenesis; cardiac atrium muscle morphogenesis
Parent terms: is a cardiac muscle tissue morphogenesis; part of cardiac atrium morphogenesis; part of atrial cardiac muscle tissue development
